# CD55

Organism: Homo sapiens
Source: miEAA, NPInter precursor

microRNAs (3):
- hsa-mir-181d
- hsa-mir-411
- hsa-mir-448
